Phenotype: resistance to chemicals: decreased (ethanol)
Species: Candida albicans SC5314
Database: Candida Genome Database phenotype annotations
Parent terms: is a resistance to chemicals: decreased

Genes whose perturbation gives this phenotype (7):
- HSP21 (Hsp21p): null, homozygous diploid, classical genetics PMID:23533680
- YVC1 (Yvc1p): null, homozygous diploid, classical genetics PMID:24368068
- SOH1 (Soh1p): null, homozygous diploid, classical genetics PMID:22496666
- MED20 (Med20p): null, homozygous diploid, classical genetics PMID:22496666
- NRG1 (Nrg1p): null, homozygous diploid, classical genetics, also displays sensitivity to carbon limitation PMID:11532938; null, homozygous diploid, classical genetics PMID:11737641
- SRB9 (Srb9p): null, homozygous diploid, classical genetics PMID:22496666
- TUP1 (chromatin-silencing transcriptional regulator): null, homozygous diploid, classical genetics PMID:11737641
